Therapeutic Target Database, clinical trial target

Drugs by highest clinical status
Phase 3: AT-406 (modulator)
Phase 2: LCL161 (modulator)
Phase 1: APG-1387 (inhibitor)

Function: A class of key apoptosis regulators. Influences a multitude of other cellular processes, such as ubiquitin (Ub) dependent signaling events that regulate activation of nuclear factor B (NFB), which in turn drive the expression of genes important for inflammation, immunity, cell migration and cell survival. Modulates signaling events that promote the activation of cell motility kinases and metastasis11 and they regulate mitogenic kinase signaling, proliferation and mitosis. 
Synonyms: Baculoviral IAP repeat-containing protein
Gene: XIAP; BIRC2; BIRC3; NAIP; BIRC5; BIRC7
Target: Inhibitor of apoptosis protein (hIAP)
